# adherens junction assembly

Organism: Homo sapiens
Source: Harmonizome dataset GO Biological Process Annotations 2025
Set type: biological process
Association: gene-biological process associations from curated gene annotations
Measurement: association by literature curation

The aggregation, arrangement and bonding together of a set of components to form an adherens junction. An adherens junction is a cell junction at which the cytoplasmic face of the plasma membrane is attached to actin filaments. (Gene Ontology, GO_0034333)

Genes (12):
- ABI2 (abl interactor 2)
- CTNNB1 (catenin beta 1)
- DSG3 (desmoglein 3)
- JAM3 (junctional adhesion molecule 3)
- PIP5K1C (phosphatidylinositol-4-phosphate 5-kinase type 1 gamma)
- PKN2 (protein kinase N2)
- POTEF (POTE ankyrin domain family member F)
- RAMP2 (receptor activity modifying protein 2)
- SMAD7 (SMAD family member 7)
- TBCD (tubulin folding cofactor D)
- VCL (vinculin)
- ZNF703 (zinc finger protein 703)

Link: http://amigo.geneontology.org/amigo/term/GO:0034333
